# Baraitser-Winter syndrome 2

Organism: Homo sapiens
Source: Rat Genome Database disease ontology annotations
Evidence codes: IAGP association of genotype and phenotype

A Baraitser-Winter syndrome that has material basis in heterozygous mutation in the ACTG1 gene on chromosome 17q25.

Genes annotated directly (1):
- ACTG1 (actin gamma 1): IAGP from ClinVar; IAGP from OMIM; IAGP from ClinVar PMID:11474115; 9 more

Identifier: DOID:0081113
Synonyms: BRWS2
Parent terms: is a autosomal dominant disease; is a Baraitser-Winter syndrome
